Organism: Rattus norvegicus
Source: Gene Ontology annotations
Aspect: biological process
Evidence codes: ISO sequence orthology

Genes annotated directly (4):
- Anxa2 (annexin A2): involved in, ISO
- Hnrnpk (heterogeneous nuclear ribonucleoprotein K): acts upstream of, ISO
- Ldlrap1 (low density lipoprotein receptor adaptor protein 1): involved in, ISO
- Trem2 (triggering receptor expressed on myeloid cells 2): involved in, ISO

GO term: positive regulation of low-density lipoprotein particle clearance
Any process that activates or increases the frequency, rate or extent of low-density lipoprotein particle clearance.
Identifier: GO:1905581
Synonyms: positive regulation of LDL clearance; up regulation of LDL clearance; up regulation of low-density lipoprotein particle clearance; up-regulation of LDL clearance; up-regulation of low-density lipoprotein particle clearance; upregulation of LDL clearance
Parent terms: is a positive regulation of lipoprotein particle clearance; is a regulation of low-density lipoprotein particle clearance
Regulates: positively regulates low-density lipoprotein particle clearance
